Cytotoxic T cell, Biliary tract
Homo sapiens, CellMarker 2.0

Cell Ontology: CL:0000910
Papers: Targeting tumor-associated macrophages and granulocytic myeloid-derived suppressor cells augments PD-1 blockade in cholangiocarcinoma. The Journal of clinical investigation 2020 (PMID 32663198)
Tissue: Biliary tract
Condition: normal

Marker genes (1):
- CD8A (CD8 subunit alpha): reported as CD8; experiment (PMID 32663198)
